Adrenal cortical adenoma
Homo sapiens, Enrichr library Jensen DISEASES

Set type: genes associated with a disease
Resource: http://diseases.jensenlab.org/

Genes (9):
CYP11A1 CYP11B1 CYP11B2 CYP17A1 MLANA NR5A1 PDE11A POMC REN
